Organism: Homo sapiens
Source: Harmonizome dataset CTD Gene-Chemical Interactions
Set type: chemical
Association: gene-chemical associations by manual literature curation
Measurement: association by literature curation

Genes (13):
- BIRC2 (baculoviral IAP repeat containing 2)
- BIRC3 (baculoviral IAP repeat containing 3)
- CASP3 (caspase 3)
- CASP6 (caspase 6)
- CASP7 (caspase 7)
- CASP8 (caspase 8)
- CASP9 (caspase 9)
- DAXX (death domain associated protein)
- DIABLO (diablo IAP-binding mitochondrial protein)
- PARP1 (poly(ADP-ribose) polymerase 1)
- PAWR (pro-apoptotic WT1 regulator)
- TP53 (tumor protein p53)
- XIAP (X-linked inhibitor of apoptosis)

Gene list: bendamustine
Link: http://ctdbase.org/detail.go?type=chem&acc=C001758
